Organism: Drosophila melanogaster
Source: Alliance of Genome Resources disease annotations
Evidence codes: IEA electronic annotation

Associated genes (29):
- awd (abnormal wing discs): marker via orthology, IEA based on NME1 (Hsa)
- bnl (branchless): marker via orthology, IEA based on FGF7 (Hsa)
- btl (breathless): marker via orthology, IEA based on FGFR2 (Hsa)
- CG10602 (uncharacterized protein): marker via orthology, IEA based on Lta4h (Rno)
- CG11262 (uncharacterized protein): implicated via orthology, IEA based on OCA2 (Hsa)
- CG13801 (uncharacterized protein): implicated via orthology, IEA based on OCA2 (Hsa)
- CG15365 (uncharacterized protein): implicated via orthology, IEA based on LZTS1 (Hsa)
- CG31693 (uncharacterized protein): implicated via orthology, IEA based on OCA2 (Hsa)
- CG7379 (uncharacterized protein): implicated via orthology, IEA based on ING1 (Hsa)
- CG7560 (uncharacterized protein): implicated via orthology, IEA based on MTHFR (Hsa)
- CycD (Cyclin D): implicated via orthology, IEA based on CCND1 (Hsa)
- CycE (Cyclin E): marker via orthology, IEA based on CCNE1 (Hsa)
- D (Dichaete): marker via orthology, IEA based on SOX2 (Hsa)
- hoe1 (hoepel1): implicated via orthology, IEA based on OCA2 (Hsa)
- hoe2 (hoepel2): implicated via orthology, IEA based on OCA2 (Hsa)
- Hr96 (Hormone receptor-like in 96): implicated via orthology, IEA based on VDR (Hsa)
- htl (heartless): marker via orthology, IEA based on FGFR2 (Hsa)
- Ing5 (Inhibitor of growth family member 5): implicated via orthology, IEA based on YNG2 (Sce)
- Irbp (Inverted repeat-binding protein): marker via orthology, IEA based on XRCC6 (Hsa)
- Ku80 (Ku80): marker via orthology, IEA based on XRCC5 (Hsa)
- Lpt (Lost PHDs of trr): implicated via orthology, IEA based on KMT2C (Hsa)
- Manf (Mesencephalic astrocyte-derived neurotrophic factor): implicated via orthology, IEA based on MANF (Hsa)
- ninaB (neither inactivation nor afterpotential B): marker via orthology, IEA based on RPE65 (Hsa)
- p53 (p53): marker via orthology, IEA based on TP53 (Hsa)
- pll (pelle): implicated via orthology, IEA based on IRAK1 (Hsa)
- Ras85D (Ras oncogene at 85D): implicated via orthology, IEA based on HRAS (Hsa)
- SKIP (Shal K[+] channel interacting protein): implicated via orthology, IEA based on SASH1 (Hsa)
- sr (stripe): marker via orthology, IEA based on EGR1 (Hsa)
- Wwox (WW domain containing oxidoreductase): implicated via orthology, IEA based on WWOX (Hsa)

Further genes annotated to more specific terms (209):
slp1 Cyp301a1 Pa1 CenG1A Dif CG4332 Eaat1 His2A:CG31618 Cyp12d1-d Mer Prosbeta1 Cyp304a1 Tet GstT3 Diap2 kug emb hop Spn28Dc mahe lz Kdm5 Prx2 CAH5 E2f1
His2A:CG33808 Psc ry CG32354 CG10077 Utx CAH7 His2A:CG33859 nAChRalpha7 XRCC1 Src42A smo run Cyp18a1 SF2 RunxA nAChRalpha4 His2A:CG33835 WDR79 Cyp49a1 Tsp66E mnd CAH4 raskol Sap-r
RunxB kay E(spl)m3-HLH Fancm B-H1 His2A:CG33850 Smox hyx Cyp12b2 Ogg1 twe His2A:CG33841 Arpc5 His2A:CG33826 Rm62 Cortactin His2A:CG33856 CAH16 Antp SC35 nAChRalpha5 FoxP His2A:CG33838 Psi spel1
Odc2 tai nAChRbeta1 Cyt-c-d His2A:CG33814 Kdm4B His2A:CG33853 upSET E5 Cat GstT4 CatB vtd Skp2 Timp sgg spen PolE1 Mkp3 Daxx Caf1-105 exd Cyp12c1 His2A:CG33817 His2A:CG33829
Axn Det Gpxl His2A:CG33844 St3 B-H2 JMJD6 fkh CG9010 Pc E(z) His2A:CG33823 dl Gapdh1 CG11034 14-3-3zeta Cyp305a1 Calr Pvr Akt CAH6 stg CTCF trr Cyp12e1
Fmr1 Idh St1 Xpc Mkk4 Cyt-c-p caly CG30016 Cyp12a4 XNP rictor CD98hc sl Bap170 Ddr Ercc1 agt Gcn5 Cbl ome His2A:CG33862 Arpc1 Diap1 Cyp12a5 Fak
G9a Set2 Fancl Cyp12d1-p gbb MCPH1 FANCI ems gskt babo HtrA2 His2A:CG33832 cora CG7497 CG45002 Prx1 kar LanB2 Abl His2A:CG33847 Egfr BI-1 His2A:CG33865 CG8197 Kdm4A
Bsg Eph nAChRbeta2 phtm Mmp2 CAH9 spok tefu JhI-21 arm nAChRalpha1 Mlh1 spo CG17684 Cdk4 nAChRalpha3 p120ctn Pten FER Cyp303a1 Ephrin His2A:CG33820 smal Zir Odc1
Jra GstT2 nAChRalpha6 gb Gapdh2 GstT1 Vha44 fra ptc

Disease: squamous cell carcinoma
A carcinoma that derives from squamous epithelial cells.
Identifier: DOID:1749
Synonyms: epidermoid carcinoma; malignant squamous cell tumor; planocellular carcinoma; SCC; squamous carcinoma; squamous carcinomas
Parent terms: is a carcinoma; is a squamous cell neoplasm
Child terms with annotated genes: pharynx squamous cell carcinoma (4); malignant mesothelioma (19); vulva squamous cell carcinoma (3); laryngeal squamous cell carcinoma (15); skin squamous cell carcinoma (7); bladder squamous cell carcinoma (1); cervical squamous cell carcinoma (13); esophagus squamous cell carcinoma (98); lung squamous cell carcinoma (50); adenosquamous carcinoma (3); head and neck squamous cell carcinoma (35); basaloid squamous cell carcinoma (1); Aerodigestive Tract Squamous Cell Carcinoma (158)
